Organism: Homo sapiens
Source: GeneSigDB
Tissue: Leukemia
Study organism: Human
Platform: affy_HG-U95Av2
Source paper: PMID 12086872, Table11d1

Genes (36):
- ITPR3 (inositol 1,4,5-trisphosphate receptor type 3)
- SMARCA4 (SWI/SNF related BAF chromatin remodeling complex subunit ATPase 4)
- SCARB1 (scavenger receptor class B member 1)
- ANXA2 (annexin A2)
- PDLIM1 (PDZ and LIM domain 1)
- MYO10 (myosin X)
- CLIC5 (CLIC family member 5)
- KCNN1 (potassium calcium-activated channel subfamily N member 1)
- TRAF5 (TNF receptor associated factor 5)
- IDI1 (isopentenyl-diphosphate delta isomerase 1)
- FYB1 (FYN binding protein 1)
- PCLO (piccolo presynaptic cytomatrix protein)
- RAG1 (recombination activating 1)
- PRKCB (protein kinase C beta)
- CBFA2T3 (CBFA2/RUNX1 partner transcriptional co-repressor 3)
- FKBP1A (FKBP prolyl isomerase 1A)
- SMAD1 (SMAD family member 1)
- FCHSD2 (FCH and double SH3 domains 2)
- FUCA1 (alpha-L-fucosidase 1)
- ARHGEF4 (Rho guanine nucleotide exchange factor 4)
- CRMP1 (collapsin response mediator protein 1)
- PTP4A3 (protein tyrosine phosphatase 4A3)
- POU2AF1 (POU class 2 homeobox associating factor 1)
- TXNRD1 (thioredoxin reductase 1)
- TSPYL5 (TSPY like 5)
- PIK3C3 (phosphatidylinositol 3-kinase catalytic subunit type 3)
- WBP1L (WW domain binding protein 1 like)
- ITPR1 (inositol 1,4,5-trisphosphate receptor type 1)
- VGLL4 (vestigial like family member 4)
- PTPRK (protein tyrosine phosphatase receptor type K)
- TCFL5 (transcription factor like 5)
- NME2 (NME/NM23 nucleoside diphosphate kinase 2)
- TERF2 (telomeric repeat binding factor 2)
- KHDRBS3 (KH RNA binding domain containing, signal transduction associated 3)
- GNG11 (G protein subunit gamma 11)
- TAPBPL (TAP binding protein like)

Signature: Leukemia_Yeoh02_40genes_TEL-AML1
Table 11d. Genes selected by Chi-square: TEL-AML1
